transmembrane and ion transporters (I) (M142)
Homo sapiens, Blood transcription modules (Li and others, 2014)

Genes (13):
ASPA, CUBN, KCNIP4, LOC100130232, LOC100422737, NLGN1, PAX2, SEMA5B, SLC13A1, SLC17A1, SLC17A3, SLC28A1, SLC6A13
